Organism: Drosophila melanogaster
Source: Gene Ontology annotations
Aspect: biological process
Evidence codes: IMP mutant phenotype

Genes annotated directly (1):
- smp-30 (Senescence marker protein-30): involved in, IMP PMID:20074315; IMP PMID:21393605

GO term: negative regulation of imaginal disc-derived wing size
Any process that reduces the size of an imaginal disc-derived wing.
Identifier: GO:0044720
Parent terms: is a regulation of imaginal disc-derived wing size
